Organism: Rattus norvegicus
Source: Rat Genome Database disease ontology annotations (part 1 of 2)
Evidence codes: IAGP association of genotype and phenotype; IEP expression pattern; IMP mutant phenotype; ISO sequence orthology

Genes annotated directly (574):
- Dcaf17: ISO from ClinVar PMID:25741868
- Aff3: ISO from ClinVar PMID:25741868
- Cftr: ISO from ClinVar PMID:11168024
- Pold1: ISO from ClinVar PMID:25741868
- Plvap: ISO from ClinVar PMID:25741868
- Gys2 (glycogen synthase 2): ISO from ClinVar PMID:28492532
- Polr3b: ISO from ClinVar PMID:22036171
- Slc39a13: ISO from ClinVar PMID:25741868
- Osgep: ISO from ClinVar PMID:25741868
- Kif1a (kinesin family member 1A): ISO from ClinVar PMID:25265257
- Wwox: IAGP PMID:17803050; IAGP PMID:18676360; IAGP PMID:19500159
- Agl: ISO from ClinVar PMID:10655153
- Col9a1 (collagen type IX alpha 1 chain): ISO from ClinVar PMID:28492532
- Atp1a3: ISO from ClinVar PMID:14499619
- Wbp11: ISO from ClinVar PMID:25741868
- Cdc45: ISO from ClinVar PMID:28492532
- Srcap: ISO from ClinVar PMID:23621943
- Fbxw4: ISO from ClinVar PMID:12974740
- Tapt1: ISO from ClinVar PMID:25741868
- Hdac2: ISO from ClinVar PMID:11302704
- Nhej1: ISO from ClinVar PMID:16439204
- Gja8: ISO from ClinVar PMID:19684000
- Nalcn: ISO from ClinVar PMID:25683120
- Traf7: ISO from ClinVar PMID:25741868
- Camk2a: ISO from ClinVar PMID:25741868
- Tcf4: ISO from ClinVar PMID:16199547
- Gstk1: treatment, ISO PMID:24285747
- Fancb: ISO from ClinVar PMID:25741868
- Tp63: ISO from ClinVar PMID:25741868
- Vps13b: ISO from ClinVar PMID:15141358
- Uba2: ISO from ClinVar PMID:25741868
- Haao: ISO from ClinVar PMID:25741868
- Gata3: ISO from ClinVar PMID:25741868
- Rlim: ISO from ClinVar PMID:25741868
- Zic2: ISO from ClinVar PMID:11285244
- Rab11a: ISO from ClinVar PMID:25741868
- Gabrg2: ISO from ClinVar PMID:25741868
- Aldh5a1: ISO from ClinVar PMID:17576681
- Kcna2: ISO from ClinVar PMID:28492532
- Pkp2: ISO from ClinVar PMID:15489853
- Cc2d1a: ISO from ClinVar PMID:25741868
- Ryr3: ISO from ClinVar PMID:28492532
- Slc29a3: ISO from ClinVar PMID:18940313
- Iqsec2: ISO from ClinVar PMID:25741868
- Lztr1: ISO from ClinVar PMID:24362817
- mt-Co1: ISO from ClinVar PMID:15647368
- Dmrt2: ISO from ClinVar PMID:25741868
- Sptan1 (spectrin, alpha, non-erythrocytic 1): ISO from ClinVar PMID:25741868
- Slc35a2: ISO from ClinVar PMID:25741868
- Ankrd11: ISO from ClinVar PMID:17576681
- Surf1 (SURF1, cytochrome c oxidase assembly factor): ISO from ClinVar PMID:10443880
- Tcf20: ISO from ClinVar PMID:25741868
- Tuba1a (tubulin, alpha 1A): ISO from ClinVar PMID:25741868
- Avpr2: ISO from ClinVar PMID:1303257
- Npr2: ISO from ClinVar PMID:15146390
- Prmt7: ISO from ClinVar PMID:25741868
- Nbas: ISO from ClinVar PMID:25741868
- Mtfmt: ISO from ClinVar PMID:21907147
- Trpv4: ISO from ClinVar PMID:25741868
- Foxp1: ISO from ClinVar PMID:25741868
- Myo15a: ISO from ClinVar PMID:24033266
- Dync1h1: ISO from ClinVar PMID:23603762
- Pqbp1: ISO from ClinVar PMID:21267006
- Nusap1 (nucleolar and spindle associated protein 1): ISO from ClinVar PMID:25741868
- Wnt5a: ISO from ClinVar PMID:25741868
- Slc9a1: ISO from ClinVar PMID:28492532
- Septin9: ISO from ClinVar PMID:16186812
- Yars2: ISO from ClinVar PMID:25638461
- Mecp2: ISO from ClinVar PMID:11055898
- Ube2a: ISO from ClinVar PMID:25741868
- Poc1a (POC1 centriolar protein A): ISO from ClinVar PMID:25741868
- Nuf2: ISO from ClinVar PMID:25741868
- Rspry1: ISO from ClinVar PMID:25741868
- Lrsam1: ISO from ClinVar PMID:25741868
- Shox1: ISO from ClinVar PMID:11889216
- Hnrnpu: ISO from ClinVar PMID:25741868
- Ctnnd2: ISO from ClinVar PMID:25741868
- Stat3: ISO from ClinVar PMID:25741868
- Xrcc4: ISO from ClinVar PMID:25741868
- Braf: ISO from ClinVar PMID:11313766
- Ctsk: ISO from ClinVar PMID:10074491
- Nthl1: ISO from ClinVar PMID:25741868
- Scnn1b: ISO from ClinVar PMID:25741868
- Ttn: ISO from ClinVar PMID:17576681
- Shoc2: ISO from ClinVar PMID:22670144
- Myo7a: ISO from ClinVar PMID:25741868
- Sox11: ISO from ClinVar PMID:25741868
- Rnf31: ISO from ClinVar PMID:28492532
- Rere: ISO from ClinVar PMID:25741868
- Tsc2: ISO from ClinVar PMID:25741868
- Wdr62: ISO PMID:24875059
- Rps6ka3 (ribosomal protein S6 kinase A3): ISO from ClinVar PMID:16199547
- Orc1: ISO from ClinVar PMID:21358631; ISO from CTD PMID:21358633
- Mpo: ISO from ClinVar PMID:15108282
- Mlycd (malonyl-CoA decarboxylase): ISO from ClinVar PMID:28492532
- Arhgef9: ISO from ClinVar PMID:28492532
- Nfia: ISO from ClinVar PMID:25741868
- Actb: ISO from ClinVar PMID:12325076
- Smarca5: ISO from ClinVar PMID:25741868
- Aff4: ISO from ClinVar PMID:25730767
- Spen: ISO from ClinVar PMID:25741868
- Puf60: ISO from ClinVar PMID:18059478
- Ankh: ISO from ClinVar PMID:25741868
- Fgd1: ISO from ClinVar PMID:19261807
- Xpo1: ISO from ClinVar PMID:25741868
- Ids: ISO from ClinVar PMID:10215411
- Ikbkg: ISO from ClinVar PMID:25741868
- Galns: ISO from ClinVar PMID:10814710
- Bmp4: ISO from ClinVar PMID:25741868
- Mme: ISO from ClinVar PMID:25741868
- Raf1: ISO from ClinVar PMID:17603482
- Prokr2: ISO from ClinVar PMID:20022991
- Slc26a3: ISO from ClinVar PMID:16199547
- Atp7b: ISO from ClinVar PMID:10453196
- Trrap: ISO from ClinVar PMID:25741868
- Mars1: ISO from ClinVar PMID:25741868
- Brat1: ISO from ClinVar PMID:22279524
- Antxr2: ISO from ClinVar PMID:12973667
- Cdk13 (cyclin-dependent kinase 13): ISO from ClinVar PMID:25741868
- Fas: ISO from ClinVar PMID:28492532
- Lmna: ISO from ClinVar PMID:10908904
- Serpinf1: ISO from ClinVar PMID:21353196
- Huwe1: ISO from ClinVar PMID:25741868
- Ezh1: ISO from ClinVar PMID:25741868
- Klhl15: ISO from ClinVar PMID:25741868
- Cblif: ISO from ClinVar PMID:14576042
- Cul4b: ISO from ClinVar PMID:10978355
- Bcl11b: ISO from ClinVar PMID:25741868
- Abcc6 (ATP binding cassette subfamily C member 6): ISO from ClinVar PMID:10811882
- Kmt2c: ISO from ClinVar PMID:25741868
- Ndufaf8: ISO from ClinVar PMID:25741868
- Arf3: ISO from ClinVar PMID:25741868
- Kcnt1: ISO from ClinVar PMID:25741868
- Son: ISO from ClinVar PMID:25741868
- Nptn: ISO from ClinVar PMID:25741868
- Cant1: ISO from ClinVar PMID:25741868
- Col11a1: ISO from ClinVar PMID:16199547
- Dpyd: ISO from ClinVar PMID:10071185
- Kansl1: ISO from ClinVar PMID:24056718
- H3f3b: ISO from ClinVar PMID:25741868
- Abcb4: ISO from ClinVar PMID:17726488
- Kcnj11: ISO from ClinVar PMID:17021801
- Dgkz: ISO from ClinVar PMID:28492532
- Gli2: ISO from ClinVar PMID:25741868
- Cnot1: ISO from ClinVar PMID:25741868
- Tanc2: ISO from ClinVar PMID:25741868
- Prss12: ISO from ClinVar PMID:25741868
- Il1rapl1: ISO from ClinVar PMID:25741868
- Fgfr2 (fibroblast growth factor receptor 2): ISO from ClinVar PMID:16418739
- Exosc9: ISO from ClinVar PMID:25741868
- Scaper: ISO from ClinVar PMID:25741868
- Wnt4: ISO from CTD PMID:17505543
- H3f3a: ISO from ClinVar PMID:25741868
- Camk2d: ISO from ClinVar PMID:25741868
- Tshr: IMP PMID:29507327
- Cln8: ISO from ClinVar PMID:28492532
- Satb2: ISO from ClinVar PMID:25356970
- Fgfr3: ISO from ClinVar PMID:10053006; ISO PMID:25456072
- Cdh23: ISO from ClinVar PMID:18429043
- Sacs (sacsin molecular chaperone): ISO from ClinVar PMID:18465152
- Neu1: ISO from ClinVar PMID:10767332
- Ift172: ISO from ClinVar PMID:25741868
- Rag1: ISO from ClinVar PMID:11133745
- Lmbrd2: ISO from ClinVar PMID:25741868
- Ltbp2 (latent transforming growth factor beta binding protein 2): ISO from ClinVar PMID:25741868
- Alms1: ISO from ClinVar PMID:25741868
- Pcdh19: ISO from ClinVar PMID:25741868
- Pde3a: ISO from ClinVar PMID:25961942
- Lrrc8a: ISO from ClinVar PMID:25741868
- Mtor: ISO from ClinVar PMID:23636326
- Bptf: ISO from ClinVar PMID:25741868
- Arfgef1: ISO from ClinVar PMID:25741868
- Tmem208: ISO from ClinVar PMID:25741868
- Egf: ISO from ClinVar PMID:17576681
- Igf1r: ISO from ClinVar PMID:22309212
- Mto1 (mitochondrial tRNA translation optimization 1): ISO from ClinVar PMID:22608499
- Usp9x: ISO from ClinVar PMID:24607389
- Pdcd10: ISO from ClinVar PMID:15543491
- Kcnh1: ISO from ClinVar PMID:28492532
- Cic: ISO from ClinVar PMID:25741868
- Tmem184b: ISO from ClinVar PMID:25741868
- Rras2: ISO from ClinVar PMID:17656362
- Hars1 (histidyl-tRNA synthetase 1): ISO from ClinVar PMID:17576681
- Arid1a: ISO from ClinVar PMID:25741868
- Kdm6a: ISO from ClinVar PMID:23076834
- Alpl (alkaline phosphatase, biomineralization associated): ISO from ClinVar PMID:25741868
- Tg<rdw>: IAGP PMID:10760744 | treatment, IAGP PMID:16365524
- Dnmt3b: ISO from ClinVar PMID:10588719
- Pigo: ISO from ClinVar PMID:25741868
- Cav1: ISO from ClinVar PMID:25741868
- Abcb7: ISO from ClinVar PMID:26242992
- Macf1: ISO from ClinVar PMID:25741868
- Ep300: ISO from ClinVar PMID:25741868
- Ghsr: ISO from ClinVar PMID:14715843; ISO PMID:21084395; ISO PMID:7968381
- Pogz: ISO from ClinVar PMID:25533962
- Igfbp3 (insulin-like growth factor binding protein 3): ISO PMID:17396438
- Mpdu1: ISO from ClinVar PMID:25741868
- Tubb2b: ISO from ClinVar PMID:25741868
- Mapk1: ISO from ClinVar PMID:25741868
- Sncb: ISO from ClinVar PMID:15365127
- Tubb3 (tubulin, beta 3 class III): ISO from ClinVar PMID:18414213
- Rnaseh2b: ISO from ClinVar PMID:16845400
- Megf8: ISO from ClinVar PMID:25741868
- Tubb4a: ISO from ClinVar PMID:24526230
- Myo18b: ISO from ClinVar PMID:28492532
- Kif5b: ISO from ClinVar PMID:25741868
- Apc: ISO from ClinVar PMID:1316610
- Pfas: ISO from ClinVar PMID:25741868
- Sall1: ISO from ClinVar PMID:28492532
- Phip (PHIP subunit of CUL4-Ring ligase complex): ISO from ClinVar PMID:25741868
- Amer1: ISO from ClinVar PMID:25741868
- Sos1: ISO from ClinVar PMID:17143282
- Csnk2a1: ISO from ClinVar PMID:11574463
- Fbn1: ISO from ClinVar PMID:19012347
- Ggcx: ISO from ClinVar PMID:18800149
- Eya1 (EYA transcriptional coactivator and phosphatase 1): ISO from ClinVar PMID:10464653
- Cacna1e: ISO from ClinVar PMID:17660294
- Lsr (lipolysis stimulated lipoprotein receptor): ISO from ClinVar PMID:25741868
- Stk11: ISO from ClinVar PMID:25741868
- Xiap: ISO from ClinVar PMID:19398375
- Als2 (alsin Rho guanine nucleotide exchange factor ALS2): ISO from ClinVar PMID:25741868
- Fat1: ISO from ClinVar PMID:25741868
- Exoc6b: ISO from ClinVar PMID:23422942
- Dlat: ISO from ClinVar PMID:25741868
- Stag1: ISO from ClinVar PMID:25741868
- Pgap2 (post-GPI attachment to proteins 2): ISO from ClinVar PMID:25741868
- Scube3: ISO from ClinVar PMID:25741868
- Tmem231: ISO from ClinVar PMID:25741868
- Gatm: ISO from ClinVar PMID:25741868
- Zdhhc15: ISO from ClinVar PMID:25741868
- Slc30a9 (solute carrier family 30 member 9): ISO from ClinVar PMID:25741868
- Pank2: ISO from ClinVar PMID:11479594
- Kif11: ISO from ClinVar PMID:25741868
- Ift81: ISO from ClinVar PMID:25741868
- Lrp6: ISO from ClinVar PMID:25741868
- Kdm3b: ISO from ClinVar PMID:25741868
- Sars2: ISO from ClinVar PMID:25741868
- Dyrk1a: ISO from ClinVar PMID:24088041
- Prkaca: ISO from ClinVar PMID:25741868
- Ngly1: ISO from ClinVar PMID:16199547
- Iars2: ISO from ClinVar PMID:25741868
- Slc6a1: ISO from ClinVar PMID:25865495
- Trpc5: ISO from ClinVar PMID:25741868
- Btd: ISO from ClinVar PMID:25741868
- Polr3a: ISO from ClinVar PMID:25741868
- Myh7b: ISO from ClinVar PMID:28492532
- Tgfbi: ISO from ClinVar PMID:11923233
- Morc2 (MORC family CW-type zinc finger 2): ISO from ClinVar PMID:25741868
- Pomc: ISO from ClinVar PMID:28492532
- Kat6b: ISO from ClinVar PMID:25741868
- Lemd2: ISO from ClinVar PMID:25741868
- Cyp11b3: ISO from ClinVar PMID:12788848
- Triobp (TRIO and F-actin binding protein): ISO from ClinVar PMID:24033266
- Donson: ISO from ClinVar PMID:25741868; ISO from CTD PMID:28191891
- Phka2: ISO from ClinVar PMID:10330341
- Cdkn1c: ISO from ClinVar PMID:25741868
- Fktn: ISO from ClinVar PMID:10545611
- Cep120: ISO from ClinVar PMID:25741868
- Chd4: ISO from ClinVar PMID:25741868
- Atp1a2: ISO from ClinVar PMID:25741868
- Sin3a (SIN3 transcription regulator family member A): ISO from ClinVar PMID:25741868; ISO from CTD PMID:27399968
- St3gal5: ISO from ClinVar PMID:28492532
- Sox5: ISO from ClinVar PMID:25741868
- Acta2: ISO from ClinVar PMID:25741868
- Otx2: ISO from ClinVar PMID:22715480
- Dnase1l3 (deoxyribonuclease 1L3): ISO from ClinVar PMID:25741868
- Robo1: ISO from ClinVar PMID:25410734
- Trps1: ISO from ClinVar PMID:25741868
- Col1a1: ISO from ClinVar PMID:25741868
- Yars1: ISO from ClinVar PMID:25741868
- Wdr45: ISO from ClinVar PMID:27159028
- Zbtb20: ISO from ClinVar PMID:25741868
- Bicra: ISO from ClinVar PMID:25741868
- Pycr1 (pyrroline-5-carboxylate reductase 1): ISO from ClinVar PMID:25741868
- Eftud2: ISO from ClinVar PMID:25741868
- Zc4h2: ISO from ClinVar PMID:25741868
- Szt2: ISO from ClinVar PMID:25741868
- Alg2: ISO from ClinVar PMID:25741868
- Comp: ISO from ClinVar PMID:25741868
- Cwc27: ISO from ClinVar PMID:25741868
- Crtap: ISO from ClinVar PMID:16199547
- Tpm2: ISO from ClinVar PMID:22832343
- Notch2 (notch receptor 2): ISO from ClinVar PMID:19445024
- Col1a2: ISO from ClinVar PMID:16786509
- Ago1: ISO from ClinVar PMID:25741868
- Hsd17b4: ISO from ClinVar PMID:24033266
- Dvl1: ISO from ClinVar PMID:25741868
- Rsph4a: ISO from ClinVar PMID:16199547
- Atp7a: ISO from ClinVar PMID:18414213
- Qrich1: ISO from ClinVar PMID:25741868
- Setbp1: ISO from ClinVar PMID:25741868
- Ctla4: ISO from ClinVar PMID:25741868
- Togaram1: ISO from ClinVar PMID:32453716
- Ctnnb1: ISO from ClinVar PMID:23033978
- Herc1: ISO from ClinVar PMID:28492532
- Cbl: ISO from ClinVar PMID:25741868
- Erf: ISO from ClinVar PMID:25741868
- Ptpn11: ISO from ClinVar PMID:11704759
- Mcub: ISO from ClinVar PMID:25741868
- Ptdss1: ISO from ClinVar PMID:25741868
- Kras: ISO from ClinVar PMID:16474405
- Ap4m1: ISO from ClinVar PMID:17576681
- Acadvl: ISO from ClinVar PMID:14517516
- Chd7: ISO from ClinVar PMID:16169932
- Fezf2: ISO from ClinVar PMID:25741868
- Cltc: ISO from ClinVar PMID:19344873
- Vdr: ISO PMID:24015038 | treatment, ISO PMID:26400282
- Bicd2 (BICD cargo adaptor 2): ISO from ClinVar PMID:23664116
- Syn1: ISO from ClinVar PMID:25741868
- Slitrk4: ISO from ClinVar PMID:25741868
- Slc2a1: ISO from ClinVar PMID:23280796
- Gria4: ISO from ClinVar PMID:25741868
- Cacna1g: ISO from ClinVar PMID:25741868
- Lrp2: ISO from ClinVar PMID:25741868
- Rpl13: ISO from ClinVar PMID:23956136
- Lrba: ISO from ClinVar PMID:25741868
- Cit: ISO from ClinVar PMID:25741868
- Dhtkd1: ISO from ClinVar PMID:25741868
- Cited2: ISO from ClinVar PMID:25741868
- Myh9: ISO from ClinVar PMID:25741868
- Lig4: ISO from ClinVar PMID:11779494
- Mvk: ISO from ClinVar PMID:20194276
- Dok7: ISO from ClinVar PMID:16917026
- Ube3b: ISO from ClinVar PMID:23687348
- Kcnq2: ISO from ClinVar PMID:12742592
- Nipbl: ISO from ClinVar PMID:25741868
- Adamts17: ISO from ClinVar PMID:25741868
- Gmppb (GDP-mannose pyrophosphorylase B): ISO from ClinVar PMID:23768512
- Mycn: ISO from ClinVar PMID:15821734
- Pkd1 (polycystin 1, transient receptor potential channel interacting): ISO from ClinVar PMID:11967008
- Rnu6atac: ISO from ClinVar PMID:25741868
- Ctsc: ISO from ClinVar PMID:28492532
- Gh1 (growth hormone 1): IAGP PMID:2152867; IEP PMID:8670892; ISO from ClinVar PMID:25741868; 2 more
- Acp5: ISO from ClinVar PMID:21217752
- Rad51: ISO from ClinVar PMID:25741868
- Dync2h1: ISO from ClinVar PMID:23339108
- Tbce: ISO PMID:12389028
- Med27: ISO from ClinVar PMID:25741868
- Col6a2: ISO from ClinVar PMID:15689448
- Mau2: ISO from ClinVar PMID:25741868
- Clpp: ISO from ClinVar PMID:25741868
- Scn5a: ISO from ClinVar PMID:12106943
- Atp13a2: ISO from ClinVar PMID:25741868
- Insr: ISO from ClinVar PMID:25741868
- Bbs2: ISO from ClinVar PMID:25741868
- Espn: ISO from ClinVar PMID:28492532
- Kctd7 (potassium channel tetramerization domain containing 7): ISO from ClinVar PMID:22606975
- Tbx19: ISO from ClinVar PMID:25741868
- Rbbp5: ISO from ClinVar PMID:25741868
- Gjb2: ISO from ClinVar PMID:10204859
- Neb: ISO from ClinVar PMID:25741868
- Slc26a2: ISO from ClinVar PMID:25741868
- Tnxb: ISO from ClinVar PMID:25741868
- Phex: ISO from ClinVar PMID:25741868
- Slc39a14: ISO from ClinVar PMID:25741868
- Ecel1: ISO from ClinVar PMID:23261301
- Snx14: ISO from ClinVar PMID:25439728
- Acan: IEP PMID:25736479; ISO from ClinVar PMID:16080123; ISO PMID:18678883; 4 more
- Bmpr1b: ISO from ClinVar PMID:25741868
- Zmynd11: ISO from ClinVar PMID:25217958
- Tlk2: ISO from ClinVar PMID:25741868
- Igf1: IEP PMID:20102388; ISO PMID:20668042
- Crebbp: ISO from ClinVar PMID:16757948; ISO from ClinVar PMID:18414213
- Poglut1: ISO from ClinVar PMID:28492532
- Alx4: ISO from ClinVar PMID:19692347
- Ush2a: ISO from ClinVar PMID:10729113
- Trio: ISO from ClinVar PMID:25741868
- Tgfb1: ISO from ClinVar PMID:10973241

Disease: Dwarfism
A genetic or pathological condition that is characterized by short stature and undersize. Abnormal skeletal growth usually results in an adult who is significantly below the average height.
Identifier: DOID:9007661
Synonyms: Nanism; short stature
Parent terms: is a bone development disease; is a endocrine system disease; is a genetic disease
Child terms with annotated genes: congenital hypothyroidism (65); mulibrey nanism (3); Weill-Marchesani syndrome (6); Boomerang dysplasia (1); rapadilino syndrome (1); 3-M syndrome (3); Robinow syndrome (10); Desbuquois dysplasia (2); fibrochondrogenesis (2); isolated growth hormone deficiency (21); Seckel syndrome 1 (3); Seckel syndrome 4 (1); Seckel syndrome 2 (2); Zaki syndrome (1); diphthamide deficiency syndrome (4); Watson syndrome (1); joint laxity, short stature, and myopia (1); otospondylomegaepiphyseal dysplasia, autosomal recessive (2); hypochondroplasia (1); Kniest dysplasia (1); acromesomelic dysplasia (8); Kenny-Caffey syndrome type 2 (2); anauxetic dysplasia (2); AMED syndrome (1); short stature, hearing loss, retinitis pigmentosa, and distinctive facies (1); intellectual developmental disorder with abnormal behavior, microcephaly, and short stature (1); Silverman-Handmaker type dyssegmental dysplasia (1); Dyggve-Melchior-Clausen disease (2); geroderma osteodysplasticum (1); Oliver-McFarlane syndrome (1); metatropic dysplasia (1); parastremmatic dwarfism (1); intellectual developmental disorder with short stature and behavioral abnormalities (1); Aarskog syndrome (1); De Sanctis-Cacchione syndrome (1); spondylometaepiphyseal dysplasia, short limb-hand type (1); spondylometaphyseal dysplasia Megarbane-Dagher-Melike type (1); Silver-Russell syndrome (10); diastrophic dysplasia (2); Cockayne syndrome (11); achondroplasia (19); Growth Hormone Insensitivity with Immune Dysregulation (2); SHORT STATURE, OLIGODONTIA, DYSMORPHIC FACIES, AND MOTOR DELAY (1); SHORT STATURE, MICROCEPHALY, AND ENDOCRINE DYSFUNCTION (1); Microcephalic Osteodysplastic Primordial Dwarfism (5); Growth Retardation, Developmental Delay, Coarse Facies, and Early Death (1); Short Limb Dwarfism Al Gazali Type (1); Microcephaly, Short Stature, and Polymicrogyria with or without Seizures (1); PRIMORDIAL DWARFISM-IMMUNODEFICIENCY-LIPODYSTROPHY SYNDROME (1); Lessel-Kubisch Syndrome (1); Atelosteogenesis Type 3 (1); Short Stature and Microcephaly with Genital Anomalies (1); Short Stature, Facial Dysmorphism, and Skeletal Anomalies with or without Cardiac Anomalies (2); SHORT STATURE WITH MICROCEPHALY AND DISTINCTIVE FACIES (1); Juberg-Hayward Syndrome (2); INTELLECTUAL DEVELOPMENTAL DISORDER WITH SHORT STATURE, FACIAL ANOMALIES, AND SPEECH DEFECTS (1); SHORT STATURE-MICROGNATHIA SYNDROME (1); SHORT STATURE, DAUBER-ARGENTE TYPE (1); SKELETAL DYSPLASIA, MILD, WITH JOINT LAXITY AND ADVANCED BONE AGE (1); Microcephaly, Short Stature, and Impaired Glucose Metabolism (2)
